Transcription factor: PATZ1 (POZ/BTB and AT hook containing zinc finger 1)
Species: Homo sapiens
Database: ChEA3 tissue library, other lower GI
Content: genes co-expressed with the factor in samples of this tissue

Co-expressed genes (300):
WFS1, IGSF8, PWWP2B, HS6ST1, TRIM28, QPRT, UBA1, EPHB3, NDRG2, UBTF, UPF1, TLE1, TSC2, TBCD, ALOX12B, DGCR2, BRD2, CDK16, CD81, ZNF282, SREBF2, MFSD6L, ATP6V0E2, TMED3, PGAP6,
CKB, PICK1, CUL7, ALDH4A1, STMN1, ZNF76, GORASP1, CAPN6, PYCR1, PAQR4, NUMA1, PRKCSH, MAGED2, NALF2, SMPD4, LARGE2, MAGED1, OBSL1, NHLRC4, PTOV1, MTA1, PCP2, EHMT2, SCRIB, SLC25A29,
GOLGA2, CPNE2, GMPR, ST6GALNAC1, RGL2, PGAP2, TBC1D16, SPTBN2, CCAR2, ANKRD35, PPL, REC8, ST13, CANT1, MARCKSL1, KAT2A, SAPCD2, IFT140, ARHGEF19, THAP4, CTDSP1, CBX2, ADGRG1, MCM5, SUPT5H,
MED24, KB-1269D1.8, LIG1, INPPL1, SAMD1, PRXL2A, ASRGL1, SERPINA5, GYS1, ILF3, ALDH3B2, ATF6B, GAPDHP73, MCM7, PHGDH, TBC1D9B, HLA-DOB, WDR77, PPP2R1A, LINGO4, SMO, ERP29, ZNF512B, RPL3, SUMF2,
SSRP1, SLC46A2, BAG6, CREB3L1, CSNK1E, HDAC6, SUFU, HMGB3, WDR6, FDFT1, ZCCHC3, GLB1, PIAS3, CELSR1, SF3B2, PRPF19, CIRBP, GLI1, HNRNPUL1, SLC39A7, SMARCC2, PRRC2A, HSF4, ATP13A2, JMJD7-PLA2G4B,
GUSB, AARS2, VSIG2, HOXB8, AGRN, POLDIP3, PLOD1, CNDP2, SERPINH1P1, MRFAP1, ADCK2, CSRP2, LSS, PCSK1N, CYB561, EMC10, SEC14L1, NUDCD3, PPM1G, ELAPOR1, MSLNL, SGSM3, NLRP2, ATXN7L3, QARS,
SRRT, PTPA, SMARCB1, CHTF18, TMEM101, TPD52L1, CDH24, KRT18P8, TMEM132C, PHB1, SPATA20, LMNB2, FKBP8, BTBD2, TUBB4B, ECI2, PLA2G6, RNF208, MAML3, USP22, ATP6AP1, WHRN, ABCA2, TK1, PLXNB1,
AC092384.1, ZMYM3, RPL7A, CES4A, PRR12, B4GALNT4, SGSM2, TMEM141, BAP1, RP11-540D14.8, RP11-84H6.1, MVK, CACNA1G, GOLGA2P7, PABPC1L, SAFB, SEPTIN9, WNK4, MEN1, TOB2, SLC43A1, RPL12, P4HTM, MAN1B1, SMARCD2,
TMEM184B, LRRC4B, MCM3, TMSB4X, YIPF3, TRAP1, ATP13A1, PLA2G4F, RP11-490G8.1, ECHS1, RNASET2, NCKIPSD, LRRC41, RPAP1, ARSA, SLC25A38, CEP250, RP11-949J7.8, RP5-1061H20.3, MBD6, TCEA3, SORD, AC005077.14, COL27A1, MAN2B2,
FURIN, IHH, DAZAP2P1, DPP3, ACTR1B, MXD4, COG4, ARSD, RAB25, UNC45A, HMGN2P15, PEBP4, COL7A1, GRN, DUOXA1, STRN4, RP11-22B23.2, OCIAD2, PCARE, HID1, PYY, MACROH2A2, DDOST, PGAP3, ALDH1L1,
PPIB, NME4, ALPL, PLXNB2, KIFC1, CPSF1, HERPUD1, DDR1, AGBL5, KLHDC3, PKMYT1, FRAT2, NSDHL, SOX13, HPS6, GBA1, NDUFC2, CENPM, SND1, CREB3L4, RP11-342M1.7, LTBP4, MUC1, AL513122.1, RPS3,
RPL23AP42, CHERP, DUOX1, PAK4, RPL10A, CHD3, TM9SF4, TCF3, ARMCX6, PRRC2B, HSFX1, PTK7, ZFTRAF1, RAB15, RABL6, CFAP410, EVL, IK, NDOR1, ZNF589, SCNN1A, KATNIP, EFTUD2, OR13J1, CTNNBIP1
